# WAY-303153

Organism: Homo sapiens
Source: Probes & Drugs

Targets (5):
- ALDH1A1 (aldehyde dehydrogenase 1 family member A1): biochemical pActivity 4.4
- FTL (ferritin light chain): biochemical pActivity 4.55
- POLB (DNA polymerase beta): biochemical pActivity 4.95
- TDP1 (tyrosyl-DNA phosphodiesterase 1): biochemical pActivity 4.25
- TGR: biochemical pActivity 4.35
